PMC7881277 F4
Homo sapiens, Enrichr library PFOCR Pathways 2023

Study: PMC7881277
Set type: genes read from a pathway figure of a published paper
Resource: https://pfocr.wikipathways.org/

Genes (29):
APP, NR4A2, MAPT, CASP3, BAD, BCL2, CASP6, BAX, GFAP, LRRK2, HSPA5, SNCA, PARK7, UCHL1, BCL2L1, APOE, GRB2, APLP1, MAK, CASP1, CASP7, APBA1, CREBBP, SOD1, CASP8,
NEFH, PINK1, ALS2, NGFR
